endosome organization
Homo sapiens, Harmonizome dataset GO Biological Process Annotations 2023

A process that is carried out at the cellular level which results in the assembly, arrangement of constituent parts, or disassembly of endosomes. (Gene Ontology, GO_0007032)

Link: http://amigo.geneontology.org/amigo/term/GO_0007032
Set type: biological process
Association: gene-biological process associations from curated gene annotations
Measurement: association by literature curation

Genes (54):
ALS2, ATP6AP1, SNX3, WASH3P, LAPTM4B, ATP6AP2, WASHC4, SNX33, CORO1C, ATP6V0A1, ATP6V1A, PLEKHF1, VPS11, PI4K2A, ANXA8, RAB22A, ANXA8L1, FHIP1B, TMCC1, PI4K2B, EXOC8, RAB27A, CHMP2B, ARFGEF2, HOOK1,
ATP6V0C, HOOK3, PLEKHF2, SQSTM1, USP8, PLEKHJ1, SNX10, PHETA1, WASHC5, ATP6V1D, VPS18, TMEM9, PLEKHA3, RNF26, RNASEK, DNAJC13, VPS33B, EEA1, DNM1, PHETA2, HOOK2, RILP, AKTIP, USP50, ATP6V1H,
CLCN3, ATP6V0B, LAMTOR1, ATP6V1F
